mitochondrial [2Fe-2S] assembly complex
Xenopus laevis, Gene Ontology annotations

A protein complex capable of forming 2Fe-2S clusters in mitochondria. In humans it consists of ISCU, NFS1, LYRM4, NDUFAB1 and FXN.

Identifier: GO:0099128
Synonyms: mitochondrial ISCU complex
Parent terms: is a mitochondrial protein-containing complex; is a L-cysteine desulfurase complex; is a iron-sulfur cluster assembly complex
Aspect: cellular component
Evidence codes: IEA electronic annotation

Genes annotated directly (3):
- iscu.L (iron-sulfur cluster assembly enzyme L homeolog): part of, IEA
- iscu.S (iron-sulfur cluster assembly enzyme S homeolog): part of, IEA
- nfs1.L (NFS1 cysteine desulfurase L homeolog): part of, IEA
